tail movement variant
Caenorhabditis elegans, WormBase phenotype annotations

The most posterior portion of the animal exhibits variations in its movement compared to control.

Identifier: WBPhenotype:0002287
Parent terms: is a localized movement variant
Child terms with annotated genes: tail bend angle variant (289); tail movement decreased (1); tail movement increased (1)

Genes whose perturbation gives this phenotype (10):
- flp-7 (TPMQRSSMVRF-amide 2): (allele) WBPaper00043908
- flp-9 (KPSFVRF-amide 2): (allele) WBPaper00043908
- gld-1 (Female germline-specific tumor suppressor gld-1): (allele) WBPaper00043908
- gpa-9 (Guanine nucleotide-binding protein alpha-9 subunit): (allele) WBPaper00043908
- gpc-1 (Guanine nucleotide-binding protein subunit gamma): (allele) WBPaper00043908
- ins-35 (INSulin related): (allele) WBPaper00043908
- lin-39 (Homeobox protein lin-39): (allele) WBPaper00043908
- npr-8 (G-protein coupled receptors family 1 profile domain-containing protein;putative G-protein coupled receptor npr-8): (allele) WBPaper00043908
- snf-1 (Sodium: Neurotransmitter symporter Family): (allele) WBPaper00043908
- snf-8 (pseudo): (allele) WBPaper00043908

Further genes annotated to more specific terms (283):
unc-32, egl-27, unc-86, flp-3, egl-40, unc-80, unc-9, egl-5, egl-24, egl-28, egl-50, syg-2, gpa-13, pmk-1, egl-30, mod-1, nlp-20, T14B1.1, npr-2, gpa-14, nlp-8, C29E6.8, mec-10, del-9, 21ur-7268,
apb-1, ins-30, C25D7.19, unc-31, egl-18, flp-6, egl-8, trpa-2, flp-19, Y39B6A.87, T19C4.12, egl-32, flp-10, ser-4, egl-42, snf-4, C38D9.2, acr-10, acr-7, delm-2, nlp-15, unc-69, C27H5.10, del-4, flp-25,
goa-1, unc-37, npr-5, gpa-5, unc-26, unc-76, unc-105, unc-8, pdl-1, F54E4.4, jnk-1, flp-12, C02D4.9, dop-1, unc-40, unc-75, npr-12, egl-31, T19C4.t1, unc-42, gly-2, flp-11, basl-1, egl-1, unc-44,
ins-25, snf-9, ins-4, unc-55, F55A8.7, cat-4, zyg-9, W07E11.1, acr-9, dop-2, snf-5, unc-98, trpa-1, lev-1, 21ur-4260, egl-33, 21ur-14233, gar-2, unc-16, unc-4, egl-12, C27H5.9, flp-20, C01G10.20, gon-2,
bas-1, ets-10, egl-20, egl-11, unc-104, lon-2, del-7, gpa-2, egl-14, unc-89, cat-2, gpa-12, T19A6.1, ser-5, nlp-17, acr-6, trpl-5, gpa-7, npr-11, hcf-1, T19C4.17, nlp-14, unc-1, egl-7, asp-9,
dop-3, gpa-6, dop-4, trpl-2, ZK1010.t1, C15C8.6, tph-1, npr-20, osm-9, flp-18, gpa-3, 21ur-2262, egl-6, egl-37, ins-31, ins-16, rab-3, T01B6.1, egl-46, dnc-1, eat-16, acr-3, gpa-17, snf-6, unc-3,
ins-22, tom-1, mir-124, acd-5, delm-1, unc-34, unc-60, daf-5, unc-77, flp-16, vab-7, dat-1, trp-1, ser-2, snf-2, gpa-10, acr-18, apm-1, nca-2, unc-7, npr-10, ins-3, acr-23, 21ur-8078, pkc-1,
snf-7, sem-4, unc-14, F53F10.9, dpy-20, unc-122, egl-17, unc-30, flp-21, gpa-11, acr-11, M01A10.7, asic-1, T19C4.5, unc-10, 21ur-14100, nlp-3, egl-49, tdc-1, ser-7, unc-2, odr-3, nhr-95, mod-5, tyra-3,
gpa-1, egl-36, tyra-2, ric-19, syg-1, unc-63, unc-116, srp-8, T10A3.2, egl-13, ins-2, T19C4.19, unc-29, unc-101, acr-15, egl-21, nlp-12, daf-3, egl-23, tbh-1, T10A3.5, daf-7, npr-3, asic-2, egl-4,
egl-15, sma-2, 21ur-11728, gpa-16, ocr-4, 21ur-4646, sng-1, 21ur-5158, egl-10, scc-2, 21ur-13027, unc-18, gpa-4, acr-19, nlp-2, ocrl-1, egl-19, acr-2, egl-44, npr-1, trp-2, ins-27, ins-18, K11G12.9, sup-9,
unc-103, egl-9, gpb-2, snf-11, flp-17, acc-4, ocr-3, egg-5, flp-28, unc-118, npr-9, unc-68, unc-108, ins-15, flp-13, C15C8.8, unc-115, ins-11, flr-1, pezo-1, gpa-8, egl-47, ZK1290.18, unc-79, nlp-18,
trp-4, nlp-1, gpa-15, flp-33, unc-38, unc-127, sma-3, ins-28
